Organism: Homo sapiens
Source: Harmonizome dataset HuGE Navigator Gene-Phenotype Associations
Set type: phenotype
Association: gene-phenotype associations by automated GWAS curation
Measurement: genetic association by text-mining

Genes (68):
PON1, VLDLR, C2, CCR3, SKIC2, NOA1, CX3CR1, LPL, COL8A1, HMCN1, C3, BFAR, SOD2, FGF2, CFHR4, TNFRSF10A-DT, VEGFA, SERPINF1, TLR4, LIPC, MTR, APOE, MFGE8, COL1A2, IGFBP7,
F13A1, SERPING1, IL10, NPHP1, F5, TNFRSF10A, ERCC6, ELOVL4, CD36, IL1B, CETP, TIMP3, HLA-DRB1, REST, F13B, CST3, TOMM40, CFH, HLA-B, FLT1, IL6, ARMS2, MTRR, FADS1, ELN,
RORA, MTHFR, CFI, CRP, F2, EFEMP1, CFB, ABCA4, NELFE, HTR1A, ABCA1, TLR3, POLR2B, CXCL8, HLA-A, HTRA1, IL18, CFHR5

Gene set: Choroidal Neovascularization
new, abnormal, vessel development of the thin, highly vascularized membrane covering most of the posterior of the eye between the retina and the sclera (Mammalian Phenotype Ontology, MP_0005546)
